Organism: Saccharomyces cerevisiae S288C
Source: Gene Ontology annotations
Aspect: biological process
Evidence codes: IMP mutant phenotype

Genes annotated directly (2):
- PCP1 (rhomboid protease PCP1): involved in, IMP PMID:11907266; IMP PMID:12707284
- GEM1 (ERMES complex Ca(2+)-binding regulatory GTPase GEM1): involved in, IMP PMID:21825164

Further genes annotated to more specific terms (11):
- ARF1 (Arf family GTPase ARF1)
- CDC48 (AAA family ATPase CDC48)
- FIS1 (Fis1p)
- MDV1 (Mdv1p)
- MHR1 (mitochondrial 54S ribosomal protein mL67 MHR1)
- NTG1 (bifunctional N-glycosylase/AP lyase NTG1)
- PSD1 (phosphatidylserine decarboxylase 1)
- RIM1 (Rim1p)
- SRV2 (adenylate cyclase-binding protein)
- UBP12 (putative ubiquitin-specific protease UBP12)
- UBP2 (ubiquitin-specific protease UBP2)

GO term: regulation of mitochondrion organization
Any process that modulates the frequency, rate or extent of a process involved in the formation, arrangement of constituent parts, or disassembly of a mitochondrion.
Identifier: GO:0010821
Synonyms: regulation of mitochondrion organisation
Parent terms: is a regulation of organelle organization
Regulates: regulates mitochondrion organization
Child terms with annotated genes: regulation of mitochondrial fusion (5); regulation of mitochondrial fission (4); positive regulation of mitochondrial DNA metabolic process (3)
